# BRYOSTATIN 1

Organism: Homo sapiens
Source: Harmonizome dataset DGIdb Drug Targets 2026
Set type: drug
Association: protein-drug associations by data aggregation and curation
Measurement: association by data aggregation

Genes (17):
PRRT2, PRKCB, PRKCD, PRKCA, PRKCH, PTH, PRKCE, IL2RA, PRKD1, MYC, PRKCQ, PRKCG, HRAS, PRKD2, PRKD3, CDK2, ABCB1

Link: https://dgidb.org/results?searchType=drug&searchTerms=BRYOSTATIN 1
